Organism: Saccharomyces cerevisiae S288C
Source: Saccharomyces Genome Database phenotype annotations

Genes whose perturbation gives this phenotype (3):
- SCD5 (Scd5p): conditional, classical genetics, elevated temperature (37°C) PMID:17898076
- GLC7 (type 1 serine/threonine-protein phosphatase catalytic subunit GLC7): conditional, classical genetics, elevated temperature (37°C), mild impairment PMID:17898076
- CCZ1 (Ccz1p): null, classical genetics, defect in post-internalization step of endocytosis, after permease turnover rate is accelerated with PMID:11069774

Phenotype: endocytosis: decreased (cycloheximide)
Parent terms: is a endocytosis: decreased
